Organism: Mus musculus
Source: miEAA, miRPathDB GO Biological process mature

microRNAs (4):
- mmu-miR-532-5p
- mmu-miR-3092-3p
- mmu-miR-1946b
- mmu-miR-3080-3p

microRNA set: forebrain development
